# MP:0008753 abnormal osteocyte morphology

Organism: Mus musculus
Source: Enrichr library MGI Mammalian Phenotype 2017
Set type: genes associated with a phenotype

Genes (10):
Col1a1, Csf1, Csf1r, Gnptab, Klf10, Naca, Phex, Pthlh, Pth, Sost
